# IKKA (component of inhibitor of nuclear factor kappa B kinase complex)

Organism: Homo sapiens
Source: KEA3, The Kinase Library library
Content: substrates predicted from peptide-array kinase motifs

Predicted substrates (743):
IPO5 ARHGEF12 TCEAL5 CA3 MTSS1 TUBB3 OSBPL3 MYO9B LRRC66 EIF3C PCLO MDM4 CHD9 ERCC6L BCL7C NPM1 WASHC4 IFNAR1 AP3D1 SMC3 WDHD1 AFAP1 INO80 SVIL BOD1L1
SEPTIN4 MEPCE CCDC138 NRSN2 PDCD6IP YTHDF1 CEBPZ ELOA WDR55 POP5 RGPD6 LIMCH1 GPN1 AXIN1 TGOLN2 TJP2 LMNB1 MYH11 GALM ZBTB10 MDN1 TOP2B TMX3 RICTOR RLF
CENPO NEXN CLMN NFKBIE HSP90AA1 MACC1 PHF23 KDM4C TMEM94 USP20 SKAP2 PPP1R15B METTL16 PINX1 LAT2 GTF2A1 KDM1A EMD IRAG1 STX4 ASH1L TMEM263 GOLGB1 EP400 MAP7D1
DST TCF3 NUCKS1 LEO1 CDC42EP4 ANKLE2 IGHMBP2 NUMA1 PCNT XXYLT1 GRM5 AMER1 PRKCB TMEM179B TCOF1 DMXL1 SSB CPLX1 QSER1 HDAC5 MTMR4 RAI1 STK33 FXR2 CHRM2
EIF3B PLCB3 DAXX ILF3 SMARCC2 NPY2R CABIN1 IFNGR1 BCL9L SPEG DNAJC1 FURIN IKBKE TOX4 CDC42BPA TRPC6 OBI1 CCDC88A OVOL2 HMGN3 MPHOSPH10 GORASP1 SLU7 PAG1 CNTRL
KDM4B MAPT CALR ATAD3A RBM8A CEP170B PRPF3 KIF4A NOLC1 ZHX3 PGRMC1 CTNND1 BTAF1 EPRS1 MRPS27 L1CAM PNN GAREM1 NPM3 LRCH4 NFKBIA ERCC6 EAPP STX18 THOC5
LCP2 IKZF2 SETD2 OTUD5 SF3B2 P2RY1 ZC3H13 BNIP1 SELENBP1 VIPAS39 STAT1 REL PFKFB2 GREM1 SOX13 CARD11 PCCA MIER1 HNRNPUL2 BLZF1 POLD1 PIK3AP1 CHRAC1 CHD7 ZC3H18
GCFC2 RAD21 TMEM35A HS1BP3 MINK1 EIF3J MAP4K1 ATP6V0A2 KANSL2 TBC1D10A LAMTOR1 DCTN1 USP15 KMT2C UBN1 DENND2D MAGED4B POLR3GL PCM1 SHPRH AKAP12 SHROOM3 CCAR2 OTUD4 LRIG3
PLEC RTL1 MYBBP1A BSG WTAP BBC3 SFPQ SCRIB ZNF276 RTN4 DDX51 TMEM200A SSRP1 RIC8B C1QBP BNIP3 PAF1 RASSF8 SP100 PROSER2 ZNF608 ACE2 DOCK9 NSMCE4A PRDM4
GTPBP4 STIMATE EMSY RGPD3 IFI16 HASPIN OSBP2 ZNF609 SMARCA5 ERCC5 PRICKLE1 PRDM2 TAGLN2 ANK2 MIER3 APOO DENND4A PPP1R2B ITGB4 ZNF830 GJC1 OSBPL10 SLC9A5 TAB1 L3MBTL3
SDC1 ANK3 AIF1 PHF3 PHF2 YAP1 CERS2 LAD1 PBXIP1 SLC26A2 CGNL1 F5 FUBP1 LRBA FNBP1L ANP32A RPL27A CCNT1 IL16 VPS8 PPP1CA EFTUD2 WRAP53 SAFB FAM174B
PARD3 ACACB NSRP1 DDX46 DCLK1 METAP2 EHBP1 ABCA2 RAB11FIP5 HNRNPA0 BZW2 GPRC5C ZNF451 TCF20 CAMSAP2 PHLDB2 TDP1 NBEA PPP1CB RBM5 TBX21 TNRC6B HNRNPDL GOLGA4 APOBR
POLR1A AKAP1 NOL8 PCNP JMY BCL10 AP1AR HTATSF1 SPN RAPGEF6 PPP1R2 ADARB1 SEC63 FARP2 NPHP1 RFFL ELMO1 CHL1 MKI67 TRIM28 SLC4A2 UTP20 TBC1D30 ASF1A MTRES1
INTS1 ANXA5 CAMSAP3 MSL1 CFAP418 SCAF1 AKAP8 HSP90AB1 DDX10 CEBPG CAV2 ARHGEF28 TRIM36 ARHGDIA DOCK11 STRN4 TLN1 SPTAN1 SENP6 HIRIP3 MCL1 EVC CENPU PLEKHG6 MAP1A
R3HCC1L NEFH RCN1 NUP88 ETS2 MCM3 MTCL1 NUP42 OCLN EIF2B5 BCLAF1 IDH3B ZNF687 MUC5AC ZC3H12D MAP3K20 TRIP4 PSMC6 NUPR1 ZZZ3 PDCD11 RASSF3 EDAR POLD3 CDV3
RSRC2 RUBCN FIP1L1 TNIP1 DEF6 PALM2AKAP2 LIG1 NUCLEOLIN MYH7 MMP15 ARFGAP1 CEP131 DNAJA2 INO80D RASEF TMX4 SYNM WAC DMWD OFD1 EIF2AK3 ATRX TPD52L2 HNRNPA3 WDR43
YBX3 CCAR1 SMIM13 UPF3A MDM2 NRCAM PRDM16 UBE2O KLHDC4 GCSAML RBM12B SPRY2 PNMA2 USP13 TRAF1 NOP56 TCEAL3 PHLDB1 MATR3 NOM1 EIF5 CD226 PRR12 SNCG TASOR
PIK3R1 PRUNE1 CASKIN2 TBC1D9 CEP89 GNL2 STRIP1 XIRP2 NAPG OBSCN STAG2 LMO7 BECN1 CENPF PPM1B FANCM PAK1 CTDSPL2 ARHGEF11 BRWD1 LGR5 NCF1 NOTCH2 SSH2 ILF2
SAMD15 PACS2 GTF3C4 LIMA1 PLPP1 CRK SHC3 MAGED2 HDLBP CENPH ERH RAB22A NFKBIB LRATD2 FERRY3 NUP205 BICD2 IRAG2 RASAL2 CXXC1 ITK ZNHIT3 CLTC RETREG3 XPC
ZC3H15 TPR IKZF1 MARCKSL1 TRPM7 TOR1AIP1 TOP2A CAVIN1 NUP98 SCMH1 STK24 HNF4A GTF2F1 AMBRA1 GDAP2 USO1 PHF14 CYTIP ALMS1 SEPTIN6 MAGED4 DDX27 STK4 SLC2A13 STON2
ZNF691 STK26 UBA6 ARHGAP29 WDR44 RAPGEF2 TSHZ3 PHTF2 MFAP1 PLSCR1 FILIP1 LMTK2 NECTIN3 ARHGAP35 TRIP12 SRF POLR1G ZNF644 BRF1 CEND1 CARMIL2 ENTR1 ERICH4 PPP1CC RGPD5
MIS18BP1 SBF2 RBM10 SETDB1 C2CD2 FOXK1 EHBP1L1 ZNHIT6 PEAK1 UVSSA LCORL GIT2 DDX41 JMJD1C ENTREP3 SIPA1L3 PHKB SNN RILP AATF CSNK1G2 MICAL1 XRCC1 SCAF11 GCC2
SOX10 DZIP1 CA9 RANBP2 RNF169 MAP1B CHEK2 ARAP3 MET EEPD1 IQSEC1 ADAMTS19 ESF1 ZEB2 CARMIL1 TOPBP1 SHB CDC37 FERMT1 NACAD ANKRD13D SLC60A1 TARBP2 FYB1 FRS2
ZBTB18 SLC41A2 PBRM1 APBB2 ZC3H14 CTNNB1 COPA ARHGEF17 MSANTD2 PHF8 ADGRL3 AKAP17A RGPD8 CTPS1 NASP HIGD1A TSC2 AHNAK PTPN23 SYNPO2 MYO18A HDGFL3 STK3 SALL3 TSC1
CEP120 ARFIP1 HID1 PCDH7 TRIM56 KAT6A BZW1 U2SURP CASP8AP2 TRPS1 CLK3 RNF168 ACTR6 BRCA1 PRP4K CRAMP1 CYLD SLAIN2 CEP170 GMIP PEX19 ARID4A GSPT1 SUDS3 PPP1R1B
CERT1 SPP1 PLEKHH3 DHX16 BRD4 NKX2-2 KIAA0586 PRKDC EIF5B PIP5K1B DMTN TTN SPI1 CEBPB CDC34 ZMYM3 TBK1 TRADD CALU FLCN MAP3K11 SLC4A1AP SQSTM1 HRC UPF1
NCAPH2 EEA1 RELA PHAX CCDC97 SPATS2L NR3C2 NSF DACH1 UCHL3 FAM162A ASPM TJP1 EIF3I THOC7 IWS1 EDC4 RSPH1 TP53BP1 TAOK3 RIF1 MVD PSEN2 DYNC1LI2 GAB2
EIF3CL PREX1 KIF4B SORBS1 VCP DHX29 ARID4B CASZ1 CLGN WWC2 STRN SNCB CD99 HSPH1 MAP2 STIM1 SPARCL1 ERBIN PHACTR4 KRI1 CLSPN RARS1 HP1BP3 PTPN11 PODXL2
VHL USP34 ZCCHC24 NES FERMT2 NXF1 ESR1 EIF3D CLPX TRIM44 FNTA NFXL1 TRAPPC8 KALRN TNS1 FAM169A PRKAR2B FNBP4 MFAP3L CADM3 TATDN2 BIVM-ERCC5 SLK MEIS2 RBBP6
RB1 UBQLN4 GIGYF1 ESYT2 S100A13 FAM219B SRPRA DDHD1 STIMATE-MUSTN1 TCP1 ATF4 CHD6 BPTF MAP4 MRTFB PLS3 AKAP13 DOT1L
